Organism: Homo sapiens
Source: Rat Genome Database disease ontology annotations
Evidence codes: IAGP association of genotype and phenotype; ISO sequence orthology

Genes annotated directly (1):
- WDR19 (WD repeat domain 19): IAGP from ClinVar; IAGP from OMIM; IAGP from ClinVar PMID:16199547; 5 more

Disease: cranioectodermal dysplasia 4
A cranioectodermal dysplasia that has material basis in compound heterozygous mutation in the WDR19 gene on chromosome 4p14.
Identifier: DOID:0080806
Synonyms: CED4
Parent terms: is a cranioectodermal dysplasia
